ILV high endothelial venule endothelium, large intestine
Homo sapiens, Human Reference Atlas ASCT+B tables

Located in: gut associated lymphoid tissue (GALT)/Isolated lymphoid follicles (ILF)
Organ: large intestine
References: PMID:32160523 PMCID:PMC7155934; https://doi.org/10.1016/j.immuni.2020.02.001; PMID:24997029; https://doi.org/10.1007/978-1-4939-0897-4_3

Gene markers (1):
- MADCAM1 (mucosal vascular addressin cell adhesion molecule 1)

Protein markers (1):
MADCAM1
